# NR1I2-20693526-LIVER-MOUSE

Organism: Mus musculus (genes given as human orthologs)
Source: Harmonizome dataset ChEA Transcription Factor Binding Site Profiles
Set type: transcription factor binding site profile
Association: gene-transcription factor binding site profile associations from low-throughput or high-throughput transcription factor functional studies
Measurement: association by data aggregation

Genes (813):
BRI3BP, MIR365B, DELE1, TM6SF2, CCN4, HDAC4, TACC2, SNTG1, GYPC, KCNK5, HS1BP3, ABHD12B, SNRPE, LIMCH1, SLC41A2, PGD, ADGRF3, PRDM14, PTGDS, RHOC, GADD45A, WWC1, USP47, ELOVL2, LMAN1,
COL27A1, DNAJC30, SHROOM1, AMN1, IL6ST, SRD5A1, CUX2, CYP7B1, RGS6, HIVEP3, SLC22A23, GPD1, INTS7, ATP10D, ACTC1, PSMB3, NCOA2, FGF1, CYP2C18, ETV6, ANKS1A, ZCCHC14, MEF2D, ST3GAL1, BCAR1,
DYSF, PEBP1, GORASP1, PTPRF, SAMM50, DTX4, USP48, TRAPPC6B, ASPG, KAT6B, RIN3, ZC3H11A, WHR1, PAQR9, BMP6, KCNK3, MESP2, RAPGEF4, INSR, SIPA1L1, CCDC137, ZNF746, UBE2M, TBC1D1, OTOGL,
ELP3, LHPP, POLB, ADTRP, SNAP47, FCGR2A, PDE6B, ZNF608, IL1R2, ILKAP, ACOXL, HSPA1A, CCDC3, COPS7B, SNTB2, SH3PXD2B, CSF2RBP1, TTC39C, PPM1H, ABCC6, RRM2B, EPN1, MAL2, PTGR3, ID2,
COL5A3, PDE1A, ADARB2, DVL1, INPP4A, RORA, C8orf76, MIR107, ATN1, ZNF236, CLCN3, SLC43A3, AKNA, RAPH1, CBFA2T3, PNPLA5, NEDD9, JAZF1, TIPE1, NMRAL1, EFNA5, TRIO, STX6, NPNT, CLPP,
PTPN3, SLC39A14, FAF1, DLAT, ITPR1, RBBP8, KIF14, IRS2, GPRIN3, INSIG2, SLC35E3, POR, SLC49A3, ELOVL6, ARAP1, ABI3BP, CASKIN2, PGCKA1, PRUNE1, ESR1, NECAB2, TIMM8A, GLT1D1, ACP6, TUFM,
WWOX, CDH1, LSM6, CTCFL, NSD3, CMIP, ATG16L1, CNGB3, NECTIN3, ARG1, SLC22A15, HIPK2, AMBP, BCAR3, DNAJC5B, MIF4GD, KIF26B, FGB, SOX6, SDHC, SNX2, FOXJ2, GTF2F1, CLDN1, WDR48,
RHOB, FBXL17, HGS, ATP2B2, DRD4, PARVA, UBE4B, C6orf62, MYOM1, RAVER1, SETD1A, MYH4, FHIT, MAPK13, KIF21A, MTSS1, ATP2B1, ARAP2, LIFR, DIS3L2, ARHGEF18, EGFLAM, GLRX5, NPC1, ALG5,
ERI2, DNAAF9, ASIC1, ERLIN1, ZAN, CHDH, RARB, PTPRK, ELOVL5, DOP1B, SKIC2, ADCY9, FAAH, EIF1, PHF3, ABCC3, CEP295, GSTM2, GSTM3, AGRN, RALGAPA2, NFKBIA, LIAS, PTBP3, TNS1,
TCF7L2, SULF2, TATDN1, TUBD1, SUPT3H, DCAF7, C8A, HSD17B2, SETD4, TTLL8, SCLY, WRN, DNAJA3, GSR, RUBCN, ARL16, SLC25A13, PIK3AP1, RAI14, NOS1AP, VPS37B, KIF12, ALPK3, SRBD1, PLRG1,
AGMO, BHLHE40, INTS11, STK38L, USO1, ENO2, CDHR5, BOLA2, PDZD2, AJUBA, PRSS22, ANKS1B, ADARB1, DPF2, PCGF3, SH3PXD2A, TRNAH-GUG, CAPZB, RANBP10, TRAF5, PTPRJ, LPAR3, MBNL1, RAD54B, CHMP2A,
CDK2AP1, ATRNL1, KLB, CCDC93, SLC25A47, GPR108, TXNRD2, EGFR, ANKRD17, TRNAN-GUU, CNOT6L, MICAL3, ZNF445, PIGQ, MRTFB, ATOH8, PPM1L, ZBTB16, FAM110A, ZSWIM6, ADRA1A, RARRES1, OSBP, CYP46A1, MYO9B,
THRSP, MYLK, TGFA, XIRP1, SDC4, FAM47E, SPSB4, CYP2C8, PITPNC1, FLNB, SLC30A9, ATL1, CCDC86, TENM1, ASL, AOPEP, POLR1D, FERMT1, ERRFI1, CCDC25, CYP8B1, SYT12, TMEM212, PER2, EXOSC8,
CHAF1B, TTC39B, FOXP1, CPOX, BMPER, PIM3, NRG4, CSF2RB, ZNF710, DEK, FARS2, GDF15, AGFG2, DIO1, ZBTB7C, XRCC1, TIE1, ADK, LPIN2, B4GALT1, TTPA, OAT, MIS18A, CHRM3, HECTD1,
GJB1, GALNT2, ITGA2, TAF1D, HSPA1L, SMO, SMARCD1, SLC28A1, MOV10, HES7, MORC3, ARMH1, CDS1, CXCR1, TAT, LYRM4, TOM1L2, WARS1, EBF3, NNMT, NRP1, FARP2, PARP11, AKR1D1, IGF1R,
ST3GAL3, SAXO5, RNF38, PRKCZ, LBX2, SCAI, STX1A, FGD6, PLCB1, CRCP, ERC1, SUCLG2, TNKS, MYOF, PHLPP1, PARD3, CHUK, TSEN54, ARHGEF10L, FGGY, ZNRF2, AQP8, ARFGEF2, ACKR2, ACSM3,
ARHGAP26, MPZL1, SMARCA2, SLC5A6, STX18, PPA1, ZC3HC1, SLC25A45, MAD1L1, PNPLA3, SEH1L, ELMO1, XRCC5, TMIE, PLPPR1, CPNE4, CILP, PHACTR1, ADAMTSL4, IL9, DGLUCY, DNMT3A, ITIH2, NEBL, MPZ,
GDAP2, CDK18, TMEM51, LSM2, ORM2, ALDH4A1, PRKCB, GSAP, PSMC4, PCDH12, RSRC1, KIAA1755, SH2B1, TMEM63A, PCGF2, SPEN, SLC66A2, MPHOSPH9, LRP5, GPX4, DHODH, PPTC7, LRMDA, VAV2, CDCP1,
SP2, PPP4R3A, LIPC, HDAC11, ATG7, HP, DACT2, ITSN1, FYB2, CXCL1, MORN1, LNX2, SACK1D, ABLIM1, ERVFRD-1, LMNA, LSM10, CYRIB, LPP, LMCD1, C14orf93, HYCC1, FAM53B, COPZ2, ZNF706,
ZHX2, MAN2A1, TIGD3, SLC45A3, KLF13, GSK3B, TXN2, MYPN, PDZRN3, POPDC1, GADL1, MINDY1, RBFOX2, TFF1, ZNF148, KDELR2, ZNF575, LRFN3, CNIH1, NDUFAF2, BAAT, RAD51B, TRIM41, SERPINE1, SPATA13,
SPTBN1, SULT1E1, TIPRL, MAT1A, MIR152, TRNAE-CUC, PARD3B, SLX1B, ARVCF, EPHX1, NCAN, ARV1, COBLL1, NDUFB7, ORM1, KDM1B, PVT1, MAPKAPK2, VGLL4, SKP2, CLIC4, ACAP3, CAMK1D, PDK4, FOXN3,
NF1, DDX28, SCARA5, MAPRE2, ALS2, CYP2R1, ABCC2, FRAS1, HMGCR, MED23, BTN1A1, RASSF4, SCT, CLTC, OSBPL1A, PER1, ANTXR1, CLCF1, IL1RAPL2, SLC2A2, FAM81A, PTGDR2, ETS2, RNF139, RBM33,
ANKRD13C, G3BP2, CCDC57, PTGES, PTPRD, SREBF1, STAU1, PCGF1, PGRMC1, PAG1, PHF6, PUM1, MRAP, MAP2K5, RPTOR, RGS8, CNKSR3, STARD10, MINPP1, ATF6, ANXA6, ANK3, CPS1, FNDC3B, MAP4K5,
TTC13, SYDE2, ZC3H13, MXRA8, MFSD2A, GNG7, SPIDR, KIF16B, PITPNM2, RFFL, NCALD, KTN1, C10orf90, DTNA, TLE3, UPP2, HHIPL1, VPS13D, KLKB1, GSTA1, MAGEB18, IQCH, ACVR1, HSF2BP, SNHG10,
SLC16A12, PALB2, DAPK2, RPRD1B, EXOSC7, MYO3B, TPT1, BCL2L14, ABLIM3, C2CD4A, CRADD, TRIM7, CCND1, ZYG11B, ZFAND3, RPS6KC1, PEX11G, RAPGEF6, CAV1, NOTCH2, DENND2A, PYGL, ALS2CL, PUSL1, ABCD2,
MGLL, SLC6A13, PLCH2, AGTPBP1, CTNNA2, HIC2, CIMIP4, SSH1, GNAQ, DUS2, KLC1, MSI2, OPRD1, ACSM1, TXNL4A, TRIP10, LTO1, CYP2C9, ETV3L, TLR5, GAA, IL2RA, SUSD6, MOXD1, RNF144B,
MYADM, GPATCH1, TTC21A, NFE2L1, HIVEP1, GRB14, PRKAG2, COBL, SCAPER, BTN2A2, PANK1, PSPN, PRF1, FASN, VPS13C, SEMA4A, FETUB, CBLC, BABAM2, SH3YL1, ATG4D, ESPNL, FSD2, IL17RB, MCUR1,
GSTM1, NLRP12, DNTT, PRKCE, DIXDC1, TRQ-CTG3-1, ERGIC1, PTPN2, ST3GAL5, SRFBP1, ALDOB, SMYD1, USP29, CALY, SETDB1, AGXT2, PRIMPOL, CES2, MASP1, MIR21, P2RX4, HOOK3, GRSF1, EFR3B, TGFBR2,
RALGPS1, NCEH1, MIR203A, NEU3, PXN, AQP9, ASIC2, MID1, MZF1, COMT, PPARGC1B, ATG4C, CP, BUD23, MYO1B, NFIA, CACNA1G, GRM8, ORAI3, BKGD, HADHB, MACF1, SLC25A37, PCSK6, DUSP10,
PROZ, AHR, FBXL19, TYK2, KIAA1614, ELF1, DXO, BTBD9, BHMT2, KCNT2, MAP3K5, ENPP1, TSHZ1, SLC30A5, SUGP1, CIMAP1C, LY86, FABP12, DOCK5, AHCYL2, AREG, MTRFR, SERPINA10, IDH3A, HTRA1,
ENPEP, CTIF, ZFPM1, SVIL, CD4, MARF1, ANKH, PDE9A, VMP1, F10, ALKBH7, RFC1, SGIP1, LRFN2, SLC18A1, NLGN1, TPM1, BAIAP2, TMEM33, ANXA9, NCOR2, OSCP1, DKK4, URI1, KCNQ5,
CCDC40, LAMA3, SBNO2, PAPSS2, IQGAP2, P2RX7, ROR1, KCNK1, OSGIN1, NOL9, EPHA2, HES6, TPBGL, CHD6, SCP2, COL18A1, ARHGAP24, ABCA5, SHB, MAST2, DEAF1, FAM187B, PDE10A, BCL7A, DTL,
WHAMM, COL12A1, PDLIM5, GRM7, ELL, SLC25A19, UBR1, HACD2, CYP2B6, SDR42E1, JADE1, PLEKHA5, LDLRAD4

Study: PMID:20693526
